# AKAP8L (A-kinase anchoring protein 8 like)

Organism: Homo sapiens
Source: ChEA3 tissue library, prostate
Content: genes co-expressed with the factor in samples of this tissue

Co-expressed genes (300):
YJU2B, PRKRIP1, PLCG1, CLASRP, UCKL1, PTOV1, PPP6R2, MAPK8IP3, ZNF335, PPP1R12C, ARFGAP1, TBC1D17, FAM193B, KLC4, TSNARE1, EXOC7, ENGASE, IRF3, AKAP17A, PABPN1, GIGYF1, TMEM94, NPEPL1, GADD45G, ZNF316,
MYO9B, SIN3B, CDK5RAP3, SGSM3, ZFTRAF1, CPSF1, SUGP1, DOCK6, POFUT2, RXRB, TSC2, CENPT, ATG4B, MED12, RNF31, PILRB, KMT2B, INPPL1, ENTPD6, SYNGAP1, CXXC1, ZNF251, USP20, TYK2, NISCH,
RECQL5, CNOT3, PLXNB1, TOP3B, GRIPAP1, CPT1B, HOOK2, PLXNB3, TEPSIN, RHBDF1, QTRT1, ZNF444, PNKP, TJAP1, OTUD5, CALCOCO1, ACIN1, ZSWIM8, COG1, IFT140, ULK1, CMTR1, FHIP2B, TMC4, NOXA1,
TUBGCP6, CC2D1A, TCEA2, HDAC6, DPH7, KAT5, CIRBP, LEMD2, LIME1, ZNF76, LPIN3, CSNK1D, UNK, TOM1, POLM, DMPK, CUL9, HDAC7, CYTH2, TAF1C, CHKB, DAPK3, CAMSAP3, ZNF282, AP1G2,
UPF1, ZMYM3, ANKRD13D, HEXD, NCOR2, GGA3, NINL, PCED1A, OGFR, PDLIM7, PICK1, PTPRA, ANKZF1, PRR12, ACBD4, SPSB3, TAFAZZIN, LRCH4, TLE5, FLYWCH1, PRKD2, OSBPL7, SLC26A11, ZRSR2, PPIL2,
SH2B1, MAN2C1, MAP3K3, PLXNA3, SH3GLB2, EBF4, LENG8, ARAP1, MAU2, HDAC5, NOP53, PPP2R3B, NBEAL2, SAFB2, PFKL, MRI1, PLXNB2, SUPT5H, DTX3, SGSM2, TSPOAP1, XAB2, IFT172, AKAP8, ANO8,
STAT2, VPS28, PHKA2, LAMB2, DENND6B, HEXIM2, SLC4A3, CEP164, RANBP3, WHRN, OBSL1, MZF1, AP5Z1, ARFGAP2, UBTF, PHF1, PARP10, SYMPK, E4F1, ATF6B, SNRNP70, TNRC18, RHOT2, CCDC9, MICALL2,
HSF4, DNAJB2, GAK, CCDC159, ARGLU1, PTPN23, ZNF783, SUGP2, RGS11, EML3, LMF2, TCF25, SEMA4C, ARHGEF1, PGS1, KRABD3, MYO18A, MCRIP1, HIP1R, CRAMP1, EXOC3, COL18A1, DHX34, ZNF133, SIRT7,
NAT9, HDAC10, CFAP410, EIF3G, CCDC57, CDK10, UBXN6, TBC1D3L, NUCB1, ABR, SPPL2B, LRP5L, EPHB6, TFPT, PKD1P6, EXD3, DDRGK1, FZR1, MBD6, PACS2, RTEL1-TNFRSF6B, PHRF1, PKD1, EPS8L2, ZSCAN18,
TRPC4AP, GABBR1, PPP1R37, MAPRE3, GLI4, SHARPIN, ARAF, USF2, HERC2P2, TBC1D10A, CASKIN2, STXBP2, FBRS, KDM5C, TLE2, TRIM26, IL17RC, RUFY1, LRRC14, TMUB2, COL4A2, SRSF5, BRSK1, SNAPC4, RGL2,
TRIM8, POMT1, SCRN2, SPTAN1, DLGAP4, LZTR1, ADCY6, NFATC4, UBALD1, SHFL, SPEG, TXNIP, D2HGDH, NRBP1, CSNK1E, RFNG, ACSF2, ZNF579, PPP1R16A, RAB11FIP3, LRSAM1, CRTC1, HELZ2, SLC35H1, KIFC2,
CTB-50L17.10, SHC2, LOXL1, TCIRG1, VPS16, XYLT2, COL5A3, SFSWAP, SELENOO, IP6K2, GNPTG, PIN1, BRD1, FAM156A, BRD9, ELL, TMEM259, IDUA, DBNL, TBC1D9B, STK36, INO80E, APBB3, LENG1, SUN2
